periventricular nucleus of caudal tuberculum
Danio rerio, Alliance of Genome Resources curated wild-type expression

Diencephalic nucleus which is located between the ventral thalamus and the hypothalamus. From Neuroanatomy of the Zebrafish Brain.

Identifier: ZFA:0000408
Synonyms: periventricular nucleus of posterior tuberculum
Parent terms: is a diencephalic nucleus; part of caudal tuberculum
Aspect: zebrafish anatomy

Genes expressed here (76):
- hsd3b1 (hydroxy-delta-5-steroid dehydrogenase, 3 beta- and steroid delta-isomerase 1): (Adult, RNA in situ) PMID:29486070
- tac1 (tachykinin precursor 1): (Adult, RNA in situ) PMID:33763023
- adipor2 (adiponectin receptor 2): (Adult, RNA in situ) PMID:30843204
- gad1b (glutamate decarboxylase 1b): (Adult, RNA in situ) PMID:25421126; (Adult, RNA in situ) PMID:19673006
- mir219.1: (Larval:Day 5, RNA in situ) PMID:17711588
- cyp21a2 (cytochrome P450 family 21 subfamily A member 2): (Adult, RNA in situ) PMID:29486070
- opn8c (opsin 8, group member c): (Adult, RNA in situ) PMID:26450929
- grm8a (glutamate metabotropic receptor 8a): (Adult, RNA in situ) PMID:35769333
- kcnk10a (potassium two pore domain channel subfamily K member 10a): (Adult, RNA in situ) PMID:29074372
- slco1c1 (solute carrier organic anion transporter family, member 1C1): (Adult, RNA in situ) PMID:31797746
- htr1ab (5-hydroxytryptamine receptor 1A b): (Adult, RNA in situ) PMID:18839395
- anos1b (anosmin 1b): (Adult, RNA in situ) PMID:22472058
- fdx1 (ferredoxin 1): (Adult, RNA in situ) PMID:29486070
- grm1b (glutamate metabotropic receptor 1b): (Adult, RNA in situ) PMID:23047810
- cyp11a1.2 (cytochrome P450 family 11 subfamily A member 1, tandem duplicate 2): (Adult, RNA in situ) PMID:29486070
- kiss1rb (KISS1 receptor b): (Adult, RNA in situ) PMID:21325050
- ntsr1 (neurotensin receptor 1 (high affinity)): (Hatching:Long-pec, RNA in situ) PMID:25421126; (Adult, RNA in situ) PMID:25421126
- rbfox1 (RNA binding fox-1 homolog 1): (Adult, RNA in situ) PMID:38374212
- mtnr1ba (melatonin receptor type 1Ba): (Adult, RNA in situ) PMID:19966231
- fdx1b (ferredoxin 1b): (Adult, RNA in situ) PMID:29486070
- gfod1 (Gfo/Idh/MocA-like oxidoreductase domain containing 1): (Adult, RNA in situ) PMID:32197942
- adipor1a (adiponectin receptor 1a): (Adult, RNA in situ) PMID:30843204
- pink1 (PTEN induced kinase 1): (Adult, immunohistochemistry) PMID:20600915
- htr1d (5-hydroxytryptamine receptor 1D): (Adult, RNA in situ) PMID:18839395
- dre-mir-153a (microRNA 153a): (Larval:Day 5, RNA in situ) PMID:17711588
- prr12a (proline rich 12a): (Adult, RNA in situ) PMID:38674426
- dre-mir-221 (microRNA 221): (Adult, RNA in situ) PMID:17711588
- nwk (neuropeptide WK): (Adult, RNA in situ) PMID:39353358
- opn8b (opsin 8, group member b): (Adult, RNA in situ) PMID:26450929
- slc25a27 (solute carrier family 25 member 27): (Adult, RNA in situ) PMID:21464954
- tac3a (tachykinin precursor 3a): (Adult, RNA in situ) PMID:22430310; (Adult, RNA in situ) PMID:22689988
- crhb (corticotropin releasing hormone b): (Adult, RNA in situ) PMID:17436299
- mt2 (metallothionein 2): (Adult, RNA in situ) PMID:26571427
- opn7d (opsin 7, group member d): (Adult, RNA in situ) PMID:26450929
- hrh3 (histamine receptor H3): (Adult, RNA in situ) PMID:32743878
- prr12b (proline rich 12b): (Adult, RNA in situ) PMID:38674426
- pcdh17 (protocadherin 17): (Adult, RNA in situ) PMID:25612302
- ldlra (low density lipoprotein receptor a): (Adult, RNA in situ) PMID:39551948
- adipor1b (adiponectin receptor 1b): (Adult, RNA in situ) PMID:30843204
- ldlrb (low density lipoprotein receptor b): (Adult, RNA in situ) PMID:39551948
- pcsk9 (proprotein convertase subtilisin/kexin type 9): (Adult, RNA in situ) PMID:39551948
- id3 (inhibitor of DNA binding 3): (Adult, RNA in situ) PMID:26107416
- pgr (progesterone receptor): (Adult, immunohistochemistry) PMID:22140581
- opn7c (opsin 7, group member c): (Adult, RNA in situ) PMID:26450929
- id2a (inhibitor of DNA binding 2a): (Adult, RNA in situ) PMID:26107416
- opn6a (opsin 6, group member a): (Adult, RNA in situ) PMID:26450929
- mir92b (microRNA 92b): (Larval:Day 5, RNA in situ) PMID:17711588
- slc2a3a (solute carrier family 2 member 3a): (Adult, RNA in situ) PMID:31507372
- prok2 (prokineticin 2): (Adult, RNA in situ) PMID:20102264
- grm5a (glutamate metabotropic receptor 5a): (Adult, RNA in situ) PMID:23047810
- kiss1ra (KISS1 receptor a): (Adult, immunohistochemistry) PMID:31471710
- pcdh19 (protocadherin 19): (Adult, RNA in situ) PMID:25612302
- ar (androgen receptor): (Adult, RNA in situ) PMID:18816841
- hsd3b2 (hydroxy-delta-5-steroid dehydrogenase, 3 beta- and steroid delta-isomerase 2): (Adult, RNA in situ) PMID:29486070
- mtnr1bb (melatonin receptor 1Bb): (Adult, RNA in situ) PMID:19966231
- hcrt (hypocretin neuropeptide precursor): (Adult, RNA in situ) PMID:19966231
- gfod2 (Gfo/Idh/MocA-like oxidoreductase domain containing 2): (Adult, RNA in situ) PMID:32197942
- hcrtr2 (hypocretin receptor 2): (Adult, RNA in situ) PMID:17941721
- pin1 (peptidylprolyl cis/trans isomerase, NIMA-interacting 1): (Adult, immunohistochemistry) PMID:28426725
- id4 (inhibitor of DNA binding 4): (Adult, RNA in situ) PMID:26107416
- nts (neurotensin): (Larval:Day 4, RNA in situ) PMID:25421126; (Adult, RNA in situ) PMID:25421126; 1 more
- htr1aa (5-hydroxytryptamine receptor 1A a): (Adult, RNA in situ) PMID:18839395
- cyp17a2 (cytochrome P450, family 17, subfamily A, polypeptide 2): (Adult, RNA in situ) PMID:29486070
- cyp11a1.1 (cytochrome P450 family 11 subfamily A member 1, tandem duplicate 1): (Adult, RNA in situ) PMID:29486070
- anos1a (anosmin 1a): (Adult, RNA in situ) PMID:22472058
- slc6a3 (solute carrier family 6 member 3): (Larval:Protruding-mouth, RNA in situ) PMID:22898306
- crhbp (corticotropin releasing hormone binding protein): (Adult, RNA in situ) PMID:17436299
- cyp11c1 (cytochrome P450, family 11, subfamily C, polypeptide 1): (Adult, RNA in situ) PMID:29486070
- opn9 (opsin 9): (Adult, RNA in situ) PMID:26450929
- dre-mir-222 (microRNA 222): (Larval:Day 5, RNA in situ) PMID:17711588
- kiss2 (kisspeptin 2): (Adult, RNA in situ) PMID:33763023; (Adult, RNA in situ) PMID:21325050
- opn7b (opsin 7, group member b): (Adult, RNA in situ) PMID:26450929
- th (tyrosine hydroxylase): (Larval:Protruding-mouth, RNA in situ) PMID:22898306; (Adult, RNA in situ) PMID:25421126; 2 more
- cyp19a1b (cytochrome P450 family 19 subfamily A member 1b): (Juvenile:Days 30-44, immunohistochemistry) PMID:17937394; (Juvenile:Days 45-89, immunohistochemistry) PMID:17937394
- grm8b (glutamate metabotropic receptor 8b): (Adult, RNA in situ) PMID:35769333; (Pharyngula:Prim-15, RNA in situ) PMID:35769333
- cyp17a1 (cytochrome P450 family 17 subfamily A member 1): (Adult, RNA in situ) PMID:29486070
